regulation of extracellular exosome assembly (GO:1903551)
Homo sapiens, miEAA, GO Annotations indirect mature

microRNAs (61):
hsa-let-7e-5p, hsa-miR-106a-5p, hsa-miR-106b-5p, hsa-miR-1185-5p, hsa-miR-1277-3p, hsa-miR-1277-5p, hsa-miR-130b-3p, hsa-miR-130b-5p, hsa-miR-142-3p, hsa-miR-15a-5p, hsa-miR-16-5p, hsa-miR-17-5p, hsa-miR-181a-5p, hsa-miR-181b-5p, hsa-miR-181c-5p, hsa-miR-181d-5p, hsa-miR-190a-3p, hsa-miR-192-5p, hsa-miR-20a-5p, hsa-miR-20b-5p, hsa-miR-215-5p, hsa-miR-23a-3p, hsa-miR-23b-3p, hsa-miR-329-3p, hsa-miR-331-3p,
hsa-miR-33a-5p, hsa-miR-3616-5p, hsa-miR-3617-5p, hsa-miR-362-3p, hsa-miR-3668, hsa-miR-3675-3p, hsa-miR-3679-5p, hsa-miR-376a-2-5p, hsa-miR-3935, hsa-miR-3941, hsa-miR-4635, hsa-miR-4670-3p, hsa-miR-4676-5p, hsa-miR-4724-3p, hsa-miR-4753-3p, hsa-miR-4789-3p, hsa-miR-4789-5p, hsa-miR-4797-5p, hsa-miR-5011-5p, hsa-miR-519a-3p, hsa-miR-519b-3p, hsa-miR-519c-3p, hsa-miR-519d-3p, hsa-miR-526b-3p, hsa-miR-526b-5p,
hsa-miR-548e-5p, hsa-miR-573, hsa-miR-575, hsa-miR-578, hsa-miR-603, hsa-miR-641, hsa-miR-6847-5p, hsa-miR-760, hsa-miR-8485, hsa-miR-92a-3p, hsa-miR-93-5p
